Organism: Sus scrofa
Source: Gene Ontology annotations
Aspect: molecular function
Evidence codes: IBA biological aspect of ancestor; IEA electronic annotation

Genes annotated directly (3):
- P3H3 (prolyl 3-hydroxylase 3): enables, IEA; IBA
- P3H1 (prolyl 3-hydroxylase 1): enables, IBA; IEA
- P3H2 (prolyl 3-hydroxylase 2): enables, IEA; IBA

GO term: procollagen-proline 3-dioxygenase activity
Catalysis of the reaction: procollagen L-proline + 2-oxoglutarate + O2 = procollagen trans-3-hydroxy-L-proline + succinate + CO2.
Identifier: GO:0019797
Parent terms: is a procollagen-proline dioxygenase activity; is a peptidyl-proline 3-dioxygenase activity
